GATAD1 (Homo sapiens): relations recorded in curated interaction databases

GATAD1 interacts with AR (IntAct/BioGRID) [PMID 33640491]; ARID4A (BioGRID) [PMID 26841866]; ARID4B (BioGRID) [PMID 24981860, 26841866]; ARL8A (BioGRID) [PMID 35271311]; ARL8B (BioGRID) [PMID 35271311]; ATXN1 (IntAct/BioGRID) [PMID 23275563]; BAHCC1 (BioGRID) [PMID 26841866]; BANP (BioGRID) [PMID 26841866]; BCL11A (BioGRID) [PMID 24981860]; BPTF (BioGRID) [PMID 24981860]; BRD8 (BioGRID) [PMID 24981860]; BRMS1 (BioGRID) [PMID 26841866]; BRMS1L (BioGRID) [PMID 24981860, 26841866]; C17orf49 (BioGRID) [PMID 24981860]; CDK2AP1 (BioGRID) [PMID 24981860]; CHAF1A (BioGRID) [PMID 24981860]; CHD3 (BioGRID) [PMID 24981860]; E2F1 (IntAct/BioGRID) [PMID 35140242]; E4F1 (BioGRID) [PMID 26841866]; EED (BioGRID) [PMID 24981860]; ELF1 (IntAct/BioGRID) [PMID 35140242]; ELF2 (IntAct/BioGRID) [PMID 35140242]; ELF4 (IntAct/BioGRID) [PMID 35140242]; ELK3 (IntAct/BioGRID) [PMID 35140242]; EMSY (IntAct/BioGRID) [PMID 20850016, 24981860, 26496610, 26841866, 33961781].
GATAD1 interacts with ENO1 (BioGRID) [PMID 22658674]; EPHA2 (IntAct/BioGRID) [PMID 21988832]; ESR1 (IntAct/BioGRID) [PMID 31527615]; ESR2 (BioGRID) [PMID 29509190]; ETS1 (IntAct/BioGRID) [PMID 35140242]; EZH2 (BioGRID) [PMID 24981860]; FBXO38 (BioGRID) [PMID 30804394]; FHL2 (BioGRID) [PMID 33961781]; FOXK1 (BioGRID) [PMID 26841866]; GATA4 (BioGRID) [PMID 35182466]; GATAD2A (BioGRID) [PMID 24981860]; GATAD2B (BioGRID) [PMID 24981860]; GPATCH8 (BioGRID) [PMID 26841866]; H2BC21 (BioGRID) [PMID 35271311]; H3-3A (BioGRID) [PMID 36089195]; H3-3B (BioGRID) [PMID 36089195]; H3-4 (IntAct/BioGRID) [PMID 20850016, 30021884]; H3C1 (BioGRID) [PMID 36089195]; H3C10 (BioGRID) [PMID 36089195]; H3C11 (BioGRID) [PMID 36089195]; H3C12 (BioGRID) [PMID 36089195]; H3C2 (BioGRID) [PMID 36089195]; H3C3 (BioGRID) [PMID 36089195]; H3C4 (BioGRID) [PMID 36089195]; H3C6 (BioGRID) [PMID 36089195].
GATAD1 interacts with H3C7 (BioGRID) [PMID 36089195]; H3C8 (BioGRID) [PMID 36089195]; H4C1 (BioGRID) [PMID 30804502]; H4C11 (BioGRID) [PMID 30804502]; H4C12 (BioGRID) [PMID 30804502]; H4C13 (BioGRID) [PMID 30804502]; H4C14 (BioGRID) [PMID 30804502]; H4C15 (BioGRID) [PMID 30804502]; H4C16 (BioGRID) [PMID 30804502]; H4C2 (BioGRID) [PMID 30804502]; H4C3 (BioGRID) [PMID 30804502]; H4C4 (BioGRID) [PMID 30804502]; H4C5 (BioGRID) [PMID 30804502]; H4C6 (BioGRID) [PMID 30804502]; H4C8 (BioGRID) [PMID 30804502]; H4C9 (BioGRID) [PMID 30804502]; HAT1 (BioGRID) [PMID 24981860]; HDAC1 (IntAct/BioGRID) [PMID 20850016, 23752268, 26496610, 26841866, 28514442, 33961781]; HDAC2 (IntAct/BioGRID) [PMID 20850016, 24981860, 26496610, 26841866]; HECW2 (BioGRID) [PMID 24163370]; HERPUD2 (IntAct/BioGRID) [PMID 26496610]; HMGXB4 (BioGRID) [PMID 24981860]; HNF1B (IntAct/BioGRID) [PMID 35140242]; HNF4A (IntAct/BioGRID) [PMID 35140242]; ING1 (BioGRID) [PMID 26841866].
GATAD1 interacts with ING2 (BioGRID) [PMID 26841866]; KDM5A (IntAct/BioGRID) [PMID 20850016, 24981860, 26496610, 26841866, 33961781, 35271311]; KLF12 (IntAct/BioGRID) [PMID 35140242]; KLF15 (IntAct/BioGRID) [PMID 35140242]; KLF16 (IntAct/BioGRID) [PMID 35140242]; KLF3 (IntAct/BioGRID) [PMID 35140242]; KLF8 (IntAct/BioGRID) [PMID 35140242]; KLF9 (IntAct/BioGRID) [PMID 35140242]; LHX3 (IntAct/BioGRID) [PMID 35140242]; LIN28A (IntAct) [PMID 34816099]; LIN37 (BioGRID) [PMID 24981860]; LIN9 (BioGRID) [PMID 24981860]; MBD2 (BioGRID) [PMID 24981860]; MBD3 (BioGRID) [PMID 24981860]; MORF4L1 (IntAct/BioGRID) [PMID 20850016, 22038470, 24981860, 26186194, 26496610, 26841866 and 2 more]; MORF4L2 (BioGRID) [PMID 20850016, 24981860, 26841866]; MOV10 (BioGRID) [PMID 22658674]; MRFAP1 (BioGRID) [PMID 24981860]; MRGBP (BioGRID) [PMID 24981860]; MTA1 (BioGRID) [PMID 24981860]; MTA2 (IntAct/BioGRID) [PMID 24981860, 26496610]; MTA3 (BioGRID) [PMID 24981860]; MTF2 (BioGRID) [PMID 24981860]; MYB (IntAct/BioGRID) [PMID 35140242]; MYBL2 (BioGRID) [PMID 24981860].
GATAD1 interacts with MYC (IntAct/BioGRID) [PMID 35140242]; NFE2L1 (BioGRID) [PMID 26841866]; NFIX (IntAct/BioGRID) [PMID 35140242]; NFYC (IntAct/BioGRID) [PMID 35140242]; NPAT (BioGRID) [PMID 26841866]; NXF1 (BioGRID) [PMID 22658674]; OTUB1 (BioGRID) [PMID 33961781]; PALB2 (BioGRID) [PMID 24981860]; PAX6 (IntAct/BioGRID) [PMID 35140242]; PDCD11 (BioGRID) [PMID 33961781]; PHF1 (BioGRID) [PMID 24981860]; PHF12 (IntAct/BioGRID) [PMID 20850016, 24981860, 26496610, 26841866, 33961781, 35271311]; PPP1CC (BioGRID) [PMID 30344098]; PWWP2A (BioGRID) [PMID 24981860]; QSER1 (BioGRID) [PMID 26841866]; RBBP4 (IntAct/BioGRID) [PMID 24981860, 26841866, 33961781]; RBBP7 (IntAct/BioGRID) [PMID 20850016, 24981860, 26186194, 26496610, 26841866, 28514442 and 1 more]; RBFOX1 (BioGRID) [PMID 26841866]; RBFOX2 (BioGRID) [PMID 26841866]; RICTOR (BioGRID) [PMID 35973513]; SAP130 (BioGRID) [PMID 24981860, 26841866]; SAP30 (BioGRID) [PMID 24981860, 26841866]; SAP30L (BioGRID) [PMID 26841866]; SHMT2 (BioGRID) [PMID 22658674]; SHPRH (BioGRID) [PMID 24981860].
GATAD1 interacts with SIN3A (BioGRID) [PMID 24981860, 26841866]; SIN3B (IntAct/BioGRID) [PMID 20850016, 24981860, 26496610, 26841866, 33961781]; SINHCAF (BioGRID) [PMID 26841866]; SLBP (BioGRID) [PMID 33961781]; SMARCA1 (BioGRID) [PMID 24981860]; SNX27 (BioGRID) [PMID 34315543]; SPATS2L (BioGRID) [PMID 33961781]; SREK1IP1 (BioGRID) [PMID 26841866]; SRPRA (BioGRID) [PMID 35271311]; SS18L1 (IntAct/BioGRID) [PMID 20211142]; SUDS3 (BioGRID) [PMID 24981860, 26841866]; TNRC18 (BioGRID) [PMID 26841866]; YY1 (IntAct/BioGRID) [PMID 35140242]; ZMYND8 (BioGRID) [PMID 25593309]; ZNF131 (BioGRID) [PMID 26841866]; ZNF143 (BioGRID) [PMID 26841866]; ZNF281 (BioGRID) [PMID 26841866]; ZNF335 (BioGRID) [PMID 26841866]; ZNF512B (BioGRID) [PMID 24981860]; ZRANB1 (BioGRID) [PMID 35944360].